Set: osteogenesis imperfecta
Species: Homo sapiens
Database: Harmonizome dataset DISEASES Text-mining Gene-Disease Association Evidence Scores
Description: An osteochondrodysplasia that has_material_basis_in a deficiency in type-I collagen which results_in brittle bones and defective connective tissue. (Human Disease Ontology, DOID_12347)
Set type: disease
Association: gene-disease associations from automated text-mining of biomedical literature
Measurement: association by text-mining

Genes (123):
- COL1A2 (collagen type I alpha 2 chain)
- COL1A1 (collagen type I alpha 1 chain)
- CRTAP (cartilage associated protein)
- P3H1 (prolyl 3-hydroxylase 1)
- FKBP10 (FKBP prolyl isomerase 10)
- PPIB (peptidylprolyl isomerase B)
- IFITM5 (interferon induced transmembrane protein 5)
- SERPINF1 (serpin family F member 1)
- TMEM38B (transmembrane protein 38B)
- PLOD2 (procollagen-lysine,2-oxoglutarate 5-dioxygenase 2)
- BMP1 (bone morphogenetic protein 1)
- SERPINH1 (serpin family H member 1)
- SP7 (Sp7 transcription factor)
- LRP5 (LDL receptor related protein 5)
- ALPG (alkaline phosphatase, germ cell)
- ALPP (alkaline phosphatase, placental)
- ALPL (alkaline phosphatase, biomineralization associated)
- BGLAP (bone gamma-carboxyglutamate protein)
- P3H4 (prolyl 3-hydroxylase family member 4 (inactive))
- SMPD3 (sphingomyelin phosphodiesterase 3)
- GPATCH8 (G-patch domain containing 8)
- WNT1 (Wnt family member 1)
- RNASE1 (ribonuclease A family member 1, pancreatic)
- CREB3L1 (cAMP responsive element binding protein 3 like 1)
- DSPP (dentin sialophosphoprotein)
- SOST (sclerostin)
- IBSP (integrin binding sialoprotein)
- PRPSAP2 (phosphoribosyl pyrophosphate synthetase associated protein 2)
- SPARC (secreted protein acidic and cysteine rich)
- PTH (parathyroid hormone)
- COL3A1 (collagen type III alpha 1 chain)
- PEPD (peptidase D)
- CALCA (calcitonin related polypeptide alpha)
- COL2A1 (collagen type II alpha 1 chain)
- MKRN1 (makorin ring finger protein 1)
- TOE1 (target of EGR1, exonuclease)
- LOX (lysyl oxidase)
- FGFR3 (fibroblast growth factor receptor 3)
- DCN (decorin)
- PRPSAP1 (phosphoribosyl pyrophosphate synthetase associated protein 1)
- MATN4 (matrilin 4)
- DLX3 (distal-less homeobox 3)
- P3H2 (prolyl 3-hydroxylase 2)
- COL5A1 (collagen type V alpha 1 chain)
- NANOS3 (nanos C2HC-type zinc finger 3)
- NT5M (5',3'-nucleotidase, mitochondrial)
- LIN37 (lin-37 DREAM MuvB core complex component)
- KRIT1 (KRIT1 ankyrin repeat containing)
- RGPD1 (RANBP2 like and GRIP domain containing 1)
- PTH1R (parathyroid hormone 1 receptor)
- GALNS (galactosamine (N-acetyl)-6-sulfatase)
- BMP2 (bone morphogenetic protein 2)
- RCE1 (Ras converting CAAX endopeptidase 1)
- TLL1 (tolloid like 1)
- BGN (biglycan)
- AMELY (amelogenin Y-linked)
- ZPBP2 (zona pellucida binding protein 2)
- THBS3 (thrombospondin 3)
- MFAP5 (microfibril associated protein 5)
- MSX1 (msh homeobox 1)
- AMELX (amelogenin X-linked)
- SGCE (sarcoglycan epsilon)
- TUFT1 (tuftelin 1)
- IHH (Indian hedgehog signaling molecule)
- FN1 (fibronectin 1)
- RUNX2 (RUNX family transcription factor 2)
- ST7 (suppression of tumorigenicity 7)
- FKBP9 (FKBP prolyl isomerase 9)
- FKBP7 (FKBP prolyl isomerase 7)
- PLOD1 (procollagen-lysine,2-oxoglutarate 5-dioxygenase 1)
- FKBP3 (FKBP prolyl isomerase 3)
- DLX6 (distal-less homeobox 6)
- HTN3 (histatin 3)
- FKBP6 (FKBP prolyl isomerase family member 6 (inactive))
- COL4A5 (collagen type IV alpha 5 chain)
- TNFRSF11B (TNF receptor superfamily member 11b)
- PRELP (proline and arginine rich end leucine rich repeat protein)
- RP9 (RP9 pre-mRNA splicing factor)
- FZD9 (frizzled class receptor 9)
- ICMT (isoprenylcysteine carboxyl methyltransferase)
- TRAPPC9 (trafficking protein particle complex subunit 9)
- BCS1L (BCS1 ubiquinol-cytochrome c reductase complex chaperone)
- FKBP2 (FKBP prolyl isomerase 2)
- PLS3 (plastin 3)
- ACP3 (acid phosphatase 3)
- AXIN2 (axin 2)
- NOTO (notochord homeobox)
- EFEMP2 (EGF-like fibulin extracellular matrix protein 2)
- FBXO42 (F-box protein 42)
- GGT2P (gamma-glutamyltransferase 2, pseudogene)
- ADAMTS4 (ADAM metallopeptidase with thrombospondin type 1 motif 4)
- IGF1 (insulin like growth factor 1)
- UGP2 (UDP-glucose pyrophosphorylase 2)
- AHSG (alpha 2-HS glycoprotein)
- HAPLN1 (hyaluronan and proteoglycan link protein 1)
- SPP1 (secreted phosphoprotein 1)
- UBD (ubiquitin like modifier D)
- RANBP2 (RAN binding protein 2)
- TRIM47 (tripartite motif containing 47)
- BMP3 (bone morphogenetic protein 3)
- PPA1 (inorganic pyrophosphatase 1)
- DPYD (dihydropyrimidine dehydrogenase)
- LAX1 (lymphocyte transmembrane adaptor 1)
- SOX2 (SRY-box transcription factor 2)
- DAZL (deleted in azoospermia like)
- SMPD2 (sphingomyelin phosphodiesterase 2)
- BLNK (B cell linker)
- HTR1B (5-hydroxytryptamine receptor 1B)
- PRKCZ (protein kinase C zeta)
- GH2 (growth hormone 2)
- SLC22A12 (solute carrier family 22 member 12)
- ANKH (ANKH inorganic pyrophosphate transport regulator)
- STX8 (syntaxin 8)
- KHDRBS3 (KH RNA binding domain containing, signal transduction associated 3)
- TMEM51 (transmembrane protein 51)
- DLX5 (distal-less homeobox 5)
- TRPS1 (transcriptional repressor GATA binding 1)
- COL10A1 (collagen type X alpha 1 chain)
- KLF4 (KLF transcription factor 4)
- ACVR1 (activin A receptor type 1)
- COMP (cartilage oligomeric matrix protein)
- PEG10 (paternally expressed 10)
- MEPE (matrix extracellular phosphoglycoprotein)
